GO term: regulation of mammary gland epithelial cell proliferation
Species: Homo sapiens
Database: Gene Ontology annotations
Description: Any process that modulates the frequency, rate or extent of mammary gland epithelial cell proliferation.
Identifier: GO:0033599
Parent terms: is a regulation of epithelial cell proliferation
Regulates: regulates mammary gland epithelial cell proliferation
Child terms with annotated genes: negative regulation of mammary gland epithelial cell proliferation (3); positive regulation of mammary gland epithelial cell proliferation (3)
Aspect: biological process
Evidence codes: IDA direct assay; IEA electronic annotation; IMP mutant phenotype

Genes annotated directly (2):
- DEAF1 (DEAF1 transcription factor): involved in, IDA PMID:18826651; IEA
- GPX1 (glutathione peroxidase 1): involved in, IMP PMID:16945136

Further genes annotated to more specific terms (6):
BRCA2, GATA3, ROBO1, RREB1, RTN4, ZNF703
